Set: 16410819-Table5
Species: Homo sapiens
Database: Enrichr library GeneSigDB
Study: PMID:16410819
Set type: gene signatures transcribed from tables of published papers
Resource: https://pubmed.ncbi.nlm.nih.gov/22110038/

Genes (9):
BAX BCL10 BNIP3L CASP3 CASP4 CD38 EGLN3 GADD45B TIA1
